Organism: Rattus norvegicus
Source: Alliance of Genome Resources disease annotations
Evidence codes: IEA electronic annotation; IEP expression pattern

Associated genes (100):
- Abcb1a (ATP binding cassette subfamily B member 1A): marker via orthology, IEA based on ABCB1 (Hsa)
- Abcb1b (ATP-binding cassette, sub-family B member 1B): marker via orthology, IEA based on ABCB1 (Hsa)
- Adrb2 (adrenoceptor beta 2): implicated via orthology, IEA based on ADRB2 (Hsa)
- Alox12 (arachidonate 12-lipoxygenase, 12S type): marker via orthology, IEA based on ALOX12 (Hsa)
- Alox15 (arachidonate 15-lipoxygenase): marker via orthology, IEA based on ALOX15 (Hsa)
- Alox5 (arachidonate 5-lipoxygenase): marker via orthology, IEA based on ALOX5 (Hsa)
- Ang (angiogenin): marker via orthology, IEA based on ANG (Hsa)
- Ang2 (angiogenin, ribonuclease A family, member 2): marker via orthology, IEA based on ANG (Hsa)
- Anxa1 (annexin A1): marker via orthology, IEA based on ANXA1 (Hsa)
- Bdnf (brain-derived neurotrophic factor): marker via orthology, IEA based on BDNF (Hsa)
- Cat (catalase): marker via orthology, IEA based on CAT (Hsa)
- Ccl1 (C-C motif chemokine ligand 1): marker via orthology, IEA based on CCL1 (Hsa)
- Ccl11 (C-C motif chemokine ligand 11): marker via orthology, IEA based on CCL11 (Hsa)
- Ccl12 (C-C motif chemokine ligand 12): marker via orthology, IEA based on CCL2 (Hsa)
- Ccl2 (C-C motif chemokine ligand 2): marker via orthology, IEA based on CCL2 (Hsa)
- Ccl20 (C-C motif chemokine ligand 20): marker via orthology, IEA based on CCL20 (Hsa)
- Ccl24 (C-C motif chemokine ligand 24): marker via orthology, IEA based on CCL24 (Hsa)
- Ccl26 (C-C motif chemokine ligand 26): marker via orthology, IEA based on CCL26 (Hsa)
- Ccr2 (C-C motif chemokine receptor 2): marker via orthology, IEA based on CCR2 (Hsa)
- Ccr6 (C-C motif chemokine receptor 6): marker via orthology, IEA based on CCR6 (Hsa)
- Chi3l3 (chitinase 3-like 3): marker via orthology, IEA based on CHIA (Hsa)
- Chia (chitinase, acidic): marker via orthology, IEA based on CHIA (Hsa)
- Chial1 (chitinase acidic-like 1): marker via orthology, IEA based on CHIA (Hsa)
- Chit1 (chitinase 1): marker via orthology, IEA based on CHIT1 (Hsa)
- Crlf2 (cytokine receptor-like factor 2): marker via orthology, IEA based on CRLF2 (Hsa)
- Cxcl1 (C-X-C motif chemokine ligand 1): marker via orthology, IEA based on CXCL1 (Hsa)
- Cxcl3 (C-X-C motif chemokine ligand 3): marker via orthology, IEA based on CXCL1 (Hsa)
- Cysltr1 (cysteinyl leukotriene receptor 1): implicated via orthology, IEA based on CYSLTR1 (Hsa)
- Dmbt1 (deleted in malignant brain tumors 1): marker, IEP PMID:12419858
- Egr1 (early growth response 1): marker via orthology, IEA based on EGR1 (Hsa)
- Fas (Fas cell surface death receptor): marker via orthology, IEA based on FAS (Hsa)
- Fgf1 (fibroblast growth factor 1): marker via orthology, IEA based on FGF1 (Hsa)
- Fgf2 (fibroblast growth factor 2): marker via orthology, IEA based on FGF2 (Hsa)
- Gstm1 (glutathione S-transferase mu 1): implicated via orthology, IEA based on GSTM1 (Hsa)
- Gstm2 (glutathione S-transferase mu 2): implicated via orthology, IEA based on GSTM1 (Hsa)
- Gstt1 (glutathione S-transferase theta 1): implicated via orthology, IEA based on GSTT1 (Hsa)
- H2-m10.6l (histocompatibility 2, M region locus 10.6 like): implicated via orthology, IEA based on HLA-B (Hsa)
- Hgf (hepatocyte growth factor): marker via orthology, IEA based on HGF (Hsa)
- Icam1 (intercellular adhesion molecule 1): marker via orthology, IEA based on ICAM1 (Hsa)
- Ifng (interferon gamma): marker via orthology, IEA based on IFNG (Hsa)
- Igf1 (insulin-like growth factor 1): marker via orthology, IEA based on IGF1 (Hsa)
- Il10 (interleukin 10): marker via orthology, IEA based on IL10 (Hsa)
- Il13 (interleukin 13): marker via orthology, IEA based on IL13 (Hsa)
- Il16 (interleukin 16): marker via orthology, IEA based on IL16 (Hsa)
- Il17a (interleukin 17A): marker via orthology, IEA based on IL17A (Hsa)
- Il17f (interleukin 17F): marker via orthology, IEA based on IL17F (Hsa)
- Il1a (interleukin 1 alpha): implicated via orthology, IEA based on IL1A (Hsa)
- Il21 (interleukin 21): marker via orthology, IEA based on IL21 (Hsa)
- Il22 (interleukin 22): marker via orthology, IEA based on IL22 (Hsa)
- Il5ra (interleukin 5 receptor subunit alpha): marker via orthology, IEA based on IL5RA (Hsa)
- Il9 (interleukin 9): marker via orthology, IEA based on IL9 (Hsa)
- Itgal (integrin subunit alpha L): marker via orthology, IEA based on ITGAL (Hsa)
- Jun (Jun proto-oncogene, AP-1 transcription factor subunit): marker via orthology, IEA based on JUN (Hsa)
- Kdr (kinase insert domain receptor): marker via orthology, IEA based on KDR (Hsa)
- Lepr (leptin receptor): marker via orthology, IEA based on LEPR (Hsa)
- Mbl2 (mannose binding lectin 2): marker via orthology, IEA based on MBL2 (Hsa)
- Met (MET proto-oncogene, receptor tyrosine kinase): marker via orthology, IEA based on MET (Hsa)
- Mmp1 (matrix metallopeptidase 1): marker via orthology, IEA based on MMP1 (Hsa)
- Mmp1b (matrix metallopeptidase 1b (interstitial collagenase)): marker via orthology, IEA based on MMP1 (Hsa)
- Mmp2 (matrix metallopeptidase 2): marker via orthology, IEA based on MMP2 (Hsa)
- Mmp9 (matrix metallopeptidase 9): marker via orthology, IEA based on MMP9 (Hsa) | implicated via orthology, IEA based on MMP9 (Hsa)
- Muc5ac (mucin 5AC, oligomeric mucus/gel-forming): marker via orthology, IEA based on MUC5AC (Hsa)
- Nos2 (nitric oxide synthase 2): marker via orthology, IEA based on NOS2 (Hsa)
- Nos3 (nitric oxide synthase 3): marker via orthology, IEA based on NOS3 (Hsa)
- Pde4d (phosphodiesterase 4D): implicated via orthology, IEA based on PDE4D (Hsa)
- Plaur (plasminogen activator, urokinase receptor): marker via orthology, IEA based on PLAUR (Hsa)
- Pon1 (paraoxonase 1): marker via orthology, IEA based on PON1 (Hsa)
- Ppp1r9b (protein phosphatase 1, regulatory subunit 9B): marker via orthology, IEA based on PPP1R9B (Hsa)
- Ptgdr2 (prostaglandin D2 receptor 2): marker via orthology, IEA based on PTGDR2 (Hsa)
- Ptgs1 (prostaglandin-endoperoxide synthase 1): marker via orthology, IEA based on PTGS1 (Hsa)
- Ptgs2 (prostaglandin-endoperoxide synthase 2): marker via orthology, IEA based on PTGS2 (Hsa)
- RT1-A1 (RT1 class Ia, locus A1): implicated via orthology, IEA based on HLA-B (Hsa)
- RT1-A2 (RT1 class Ia, locus A2): implicated via orthology, IEA based on HLA-B (Hsa)
- RT1-B (RT1 class II, locus B): implicated via orthology, IEA based on HLA-DQB1 (Hsa)
- RT1-Ba (RT1 class II, locus Ba): implicated via orthology, IEA based on HLA-DQA1 (Hsa)
- RT1-Bb (RT1 class II, locus Bb): implicated via orthology, IEA based on HLA-DQB1 (Hsa)
- RT1-CE1 (RT1 class I, locus1): implicated via orthology, IEA based on HLA-B (Hsa)
- RT1-CE11 (RT1 class I, locus CE11): implicated via orthology, IEA based on HLA-B (Hsa)
- RT1-CE14 (RT1 class I, locus CE14): implicated via orthology, IEA based on HLA-B (Hsa)
- RT1-CE16 (RT1 class I, locus CE16): implicated via orthology, IEA based on HLA-B (Hsa)
- RT1-CE2 (RT1 class I, locus CE2): implicated via orthology, IEA based on HLA-B (Hsa)
- RT1-Db1 (RT1 class II, locus Db1): implicated via orthology, IEA based on HLA-DRB1 (Hsa)
- RT1-Db2 (RT1 class II, locus Db2): implicated via orthology, IEA based on HLA-DRB1 (Hsa)
- RT1-M10-ps4 (RT1 class I, locus M10, pseudogene 4): implicated via orthology, IEA based on HLA-B (Hsa)
- RT1-M2 (RT1 class Ib, locus M2): implicated via orthology, IEA based on HLA-B (Hsa)
- RT1-S3 (RT1 class Ib, locus S3): implicated via orthology, IEA based on HLA-B (Hsa)
- Sod1 (superoxide dismutase 1): marker via orthology, IEA based on SOD1 (Hsa)
- Sod2 (superoxide dismutase 2): marker via orthology, IEA based on SOD2 (Hsa)
- Sod3 (superoxide dismutase 3): marker via orthology, IEA based on SOD3 (Hsa)
- Stat3 (signal transducer and activator of transcription 3): implicated via orthology, IEA based on STAT3 (Hsa)
- Tgfb1 (transforming growth factor, beta 1): marker via orthology, IEA based on TGFB1 (Hsa)
- Tlr2 (toll-like receptor 2): marker via orthology, IEA based on TLR2 (Hsa)
- Tlr4 (toll-like receptor 4): marker via orthology, IEA based on TLR4 (Hsa)
- Tlr7 (toll-like receptor 7): marker via orthology, IEA based on TLR7 (Hsa)
- Tnc (tenascin C): marker via orthology, IEA based on TNC (Hsa)
- Tnf (tumor necrosis factor): implicated via orthology, IEA based on TNF (Hsa)
- Tnfrsf1a (TNF receptor superfamily member 1A): marker via orthology, IEA based on TNFRSF1A (Hsa)
- Tnfrsf1b (TNF receptor superfamily member 1B): marker via orthology, IEA based on TNFRSF1B (Hsa)
- Tslp (thymic stromal lymphopoietin): marker via orthology, IEA based on TSLP (Hsa)
- Vegfa (vascular endothelial growth factor A): marker via orthology, IEA based on VEGFA (Hsa)

Further genes annotated to more specific terms (152):
Ace, Adam33, Adipoq, Alox5ap, Anxa2, Apoa4, Bcl2, Bdkrb1, Bdkrb2, C3, C3ar1, C4a, C5ar1, Casp1, Ccl17, Ccl22, Ccl4, Ccl5, Ccl7, Ccr3, Ccr5, Cd14, Cd274, Cd28, Cd40,
Cd40lg, Cd86, Cd8a, Cdc42, Cdhr3, Cdkn1a, Cfb, Cftr, Clec16a, Clu, Cma1, Crhr1, Crhr2, Ctla4, Cx3cl1, Cxcl6, Cxcr1, Cxcr2, Cyp27b1, Cyp2c24, Cyp2c55, Cyp2c6, Cyp2c66, Cyp2d2, Cyp2d3,
Cyp2d4, Cyp2d5, Cysltr2, Dnah5, Edn1, Emsy, Ercc1, F2, F2rl1, Fcer1a, Fcgr3a, Fga, Fis1, Flg, Glcci1, Gpx3, Gsto1, Gstp1, Hbb-b1, Hbb-bt, Hbbl1, Hdc, Hmox1, Hnmt, Ifngr1,
Ighe, Il12rb1, Il13ra2, Il18, Il1b, Il1r1, Il1rl1, Il1rn, Il2, Il22ra1, Il23r, Il25, Il3, Il4, Il4r, Il5, Il6, Irak4, Itgb2, Lep, LOC120102174, Lpp, Lta, Ltc4s, Mfn1,
Mif, Mif-ps1, Mifl2, Mifl3, Mifl4, Mir19a, Ms4a2, Muc1, Muc5b, Ngf, Ngfr, Nod1, Nod2, Npsr1, Nr3c1, Ntrk1, Opa1, Pcdh1, Pdgfb, Plau, Pparg, Prdm1, Prg2, Prkg1, Prkra,
Ptger2, Rnase3, Rora, RT1-M3-1, Scgb1a1, Scgb3a2, Serpine1, Sftpa1, Sftpd, Smarcb1, Smchd1, Sox2, Tacr1, Tap1, Tbx21, Tbxa2r, Tlr3, Tlr5, Tlr6, Tlr8, Tlr9, Tns1, Tp53, Txnl4a, Txnl4b,
Wdr36, Xpc

Disease: nose disease
Disorders of the nose, general or unspecified.
Identifier: DOID:2825
Synonyms: disorder of the nose; nasal disease; Nasal Diseases; Nasal Disorder; nasal disorders; nose diseases
Parent terms: is a Otorhinolaryngologic Diseases; is a upper respiratory tract disease
Child terms with annotated genes: rhinoscleroma (3); paranasal sinus disease (44); nasal cavity disease (201); Nasal Polyps (3); Nose Neoplasms (14)
